# AT1G71450 binding targets (part 2 of 2)

Organism: Arabidopsis thaliana
Source: Plant Cistrome DAP-seq (O'Malley et al. 2016)
Assay: DAP-seq on native, methylated leaf genomic DNA
Peaks: 14277
Target rule: peak summit from 1,000 bp upstream to 200 bp downstream of the gene start

Genes with a peak near their start, continued:
AT4G14240, AT4G14260, AT4G14270, AT4G14280, AT4G14290, AT4G14300, AT4G14320, AT4G14330, AT4G14360, AT4G14530, AT4G14695, AT4G14730, AT4G14840, AT4G14900, AT4G15120, AT4G15460, AT4G15520, AT4G15640, AT4G15650, AT4G15730, AT4G15750, AT4G15765, AT4G15770, AT4G15810, AT4G15820,
AT4G15830, AT4G15840, AT4G15885, AT4G15890, AT4G16040, AT4G16140, AT4G16190, AT4G16240, AT4G16490, AT4G16500, AT4G16510, AT4G16630, AT4G16695, AT4G16710, AT4G16748, AT4G16920, AT4G16970, AT4G16980, AT4G17100, AT4G17140, AT4G17180, AT4G17260, AT4G17350, AT4G17430, AT4G17453,
AT4G17560, AT4G17718, AT4G17760, AT4G17920, AT4G17930, AT4G18030, AT4G18100, AT4G18375, AT4G18422, AT4G18520, AT4G18530, AT4G18940, AT4G19010, AT4G19130, AT4G19140, AT4G19150, AT4G19270, AT4G19380, AT4G19390, AT4G19400, AT4G19410, AT4G19610, AT4G19890, AT4G19900, AT4G19980,
AT4G20030, AT4G20080, AT4G20190, AT4G20210, AT4G20220, AT4G20290, AT4G20760, AT4G20840, AT4G21140, AT4G21520, AT4G21570, AT4G21660, AT4G21720, AT4G21740, AT4G21820, AT4G21890, AT4G21926, AT4G22165, AT4G22240, AT4G22265, AT4G22290, AT4G22350, AT4G22360, AT4G22380, AT4G22470,
AT4G22530, AT4G22580, AT4G22650, AT4G23030, AT4G23040, AT4G23330, AT4G23420, AT4G23500, AT4G23520, AT4G23540, AT4G23730, AT4G23820, AT4G23840, AT4G23930, AT4G24070, AT4G24090, AT4G24100, AT4G24130, AT4G24160, AT4G24170, AT4G24231, AT4G24320, AT4G24805, AT4G24820, AT4G24830,
AT4G24840, AT4G24880, AT4G25020, AT4G25030, AT4G25070, AT4G25386, AT4G25410, AT4G25550, AT4G25660, AT4G25719, AT4G26040, AT4G26055, AT4G26240, AT4G26410, AT4G26480, AT4G26670, AT4G26675, AT4G26680, AT4G26810, AT4G26860, AT4G26870, AT4G26980, AT4G27270, AT4G27350, AT4G27510,
AT4G27560, AT4G27657, AT4G27720, AT4G27790, AT4G27875, AT4G27880, AT4G28020, AT4G28140, AT4G28200, AT4G28230, AT4G28260, AT4G28405, AT4G28430, AT4G28550, AT4G28670, AT4G28920, AT4G28930, AT4G28990, AT4G29000, AT4G29120, AT4G29310, AT4G29360, AT4G29390, AT4G29400, AT4G29410,
AT4G29415, AT4G29440, AT4G29480, AT4G29490, AT4G29620, AT4G29640, AT4G29690, AT4G29735, AT4G30040, AT4G30097, AT4G30100, AT4G30150, AT4G30250, AT4G30650, AT4G30780, AT4G30830, AT4G31000, AT4G31010, AT4G31136, AT4G31140, AT4G31340, AT4G31420, AT4G31430, AT4G31441, AT4G31460,
AT4G31470, AT4G31480, AT4G31760, AT4G31830, AT4G31875, AT4G31980, AT4G32140, AT4G32190, AT4G32250, AT4G32390, AT4G32530, AT4G32605, AT4G32700, AT4G33060, AT4G33070, AT4G33180, AT4G33355, AT4G33467, AT4G33500, AT4G33560, AT4G33625, AT4G33660, AT4G33666, AT4G33760, AT4G33905,
AT4G33930, AT4G33940, AT4G33945, AT4G34090, AT4G34265, AT4G34272, AT4G34290, AT4G34310, AT4G34412, AT4G34415, AT4G34450, AT4G34480, AT4G34760, AT4G34960, AT4G34975, AT4G35025, AT4G35030, AT4G35320, AT4G35335, AT4G35530, AT4G35540, AT4G35655, AT4G35725, AT4G35730, AT4G35985,
AT4G36010, AT4G36090, AT4G36210, AT4G36270, AT4G36510, AT4G36520, AT4G36580, AT4G36660, AT4G36680, AT4G36808, AT4G36840, AT4G37280, AT4G37380, AT4G37440, AT4G37445, AT4G37550, AT4G37660, AT4G37895, AT4G38030, AT4G38040, AT4G38080, AT4G38090, AT4G38092, AT4G38120, AT4G38140,
AT4G38150, AT4G38215, AT4G38225, AT4G38260, AT4G38350, AT4G38401, AT4G38405, AT4G38410, AT4G38552, AT4G38560, AT4G38670, AT4G38810, AT4G38820, AT4G38950, AT4G39040, AT4G39170, AT4G39240, AT4G39345, AT4G39360, AT4G39404, AT4G39520, AT4G39530, AT4G39550, AT4G39560, AT4G39570,
AT4G39580, AT4G39700, AT4G39753, AT4G39795, AT4G39810, AT4G39820, AT4G39838, AT4G39900, AT4G39930, AT4G39952, AT4G39955, AT4G40000, AT4G40040, AT4G40050, AT5G01010, AT5G01020, AT5G01170, AT5G01175, AT5G01200, AT5G01225, AT5G01280, AT5G01290, AT5G01320, AT5G01595, AT5G01650,
AT5G01670, AT5G01740, AT5G01780, AT5G01881, AT5G01910, AT5G01970, AT5G01980, AT5G02060, AT5G02090, AT5G02220, AT5G02240, AT5G02430, AT5G02450, AT5G02570, AT5G02615, AT5G02700, AT5G02710, AT5G02815, AT5G02830, AT5G02870, AT5G02890, AT5G02960, AT5G03030, AT5G03100, AT5G03110,
AT5G03204, AT5G03380, AT5G03430, AT5G03460, AT5G03560, AT5G03660, AT5G03820, AT5G03930, AT5G04000, AT5G04160, AT5G04170, AT5G04250, AT5G04610, AT5G04670, AT5G04710, AT5G04790, AT5G04800, AT5G04885, AT5G04910, AT5G04960, AT5G04970, AT5G05090, AT5G05180, AT5G05190, AT5G05240,
AT5G05300, AT5G05310, AT5G05330, AT5G05370, AT5G05450, AT5G05550, AT5G05570, AT5G05710, AT5G05750, AT5G05790, AT5G05965, AT5G06060, AT5G06165, AT5G06180, AT5G06210, AT5G06280, AT5G06330, AT5G06360, AT5G06440, AT5G06490, AT5G06700, AT5G06750, AT5G06755, AT5G06810, AT5G06865,
AT5G07030, AT5G07135, AT5G07140, AT5G07340, AT5G07570, AT5G07650, AT5G07760, AT5G07890, AT5G07950, AT5G07960, AT5G08055, AT5G08090, AT5G08200, AT5G08270, AT5G08315, AT5G08320, AT5G08360, AT5G08390, AT5G08415, AT5G08420, AT5G08500, AT5G08535, AT5G08650, AT5G08660, AT5G08670,
AT5G08680, AT5G08690, AT5G08720, AT5G08770, AT5G08780, AT5G09380, AT5G09390, AT5G09445, AT5G09540, AT5G09560, AT5G10010, AT5G10060, AT5G10110, AT5G10120, AT5G10130, AT5G10350, AT5G10410, AT5G10690, AT5G10695, AT5G10700, AT5G10710, AT5G10820, AT5G10900, AT5G10910, AT5G10920,
AT5G10946, AT5G10990, AT5G11000, AT5G11027, AT5G11230, AT5G11310, AT5G11416, AT5G11420, AT5G11425, AT5G11570, AT5G11580, AT5G11620, AT5G11720, AT5G11770, AT5G11780, AT5G11810, AT5G11840, AT5G11850, AT5G11880, AT5G11900, AT5G11930, AT5G11960, AT5G11970, AT5G11980, AT5G12000,
AT5G12010, AT5G12100, AT5G13030, AT5G13070, AT5G13200, AT5G13260, AT5G13340, AT5G13350, AT5G13560, AT5G13590, AT5G13600, AT5G13830, AT5G13920, AT5G14011, AT5G14050, AT5G14230, AT5G14240, AT5G14370, AT5G14440, AT5G14450, AT5G14540, AT5G14580, AT5G14590, AT5G14600, AT5G14680,
AT5G14700, AT5G14720, AT5G14730, AT5G14790, AT5G14850, AT5G14860, AT5G14970, AT5G15070, AT5G15140, AT5G15300, AT5G15340, AT5G15400, AT5G15500, AT5G15510, AT5G15581, AT5G15740, AT5G15750, AT5G15820, AT5G15870, AT5G15880, AT5G15910, AT5G16010, AT5G16090, AT5G16100, AT5G16160,
AT5G16210, AT5G16220, AT5G16235, AT5G16360, AT5G16410, AT5G16420, AT5G16810, AT5G16860, AT5G16960, AT5G17040, AT5G17070, AT5G17262, AT5G17350, AT5G17380, AT5G17390, AT5G17460, AT5G17500, AT5G17540, AT5G17570, AT5G17660, AT5G17670, AT5G17750, AT5G17830, AT5G18140, AT5G18180,
AT5G18190, AT5G18200, AT5G18210, AT5G18220, AT5G18525, AT5G18540, AT5G18850, AT5G18970, AT5G19025, AT5G19030, AT5G19050, AT5G19060, AT5G19290, AT5G19370, AT5G19480, AT5G19540, AT5G19740, AT5G19840, AT5G19850, AT5G19860, AT5G19900, AT5G19950, AT5G19960, AT5G20050, AT5G20110,
AT5G20160, AT5G20225, AT5G20550, AT5G20580, AT5G20600, AT5G20610, AT5G20660, AT5G20670, AT5G20740, AT5G20790, AT5G20890, AT5G21020, AT5G21080, AT5G21090, AT5G21100, AT5G21105, AT5G21125, AT5G21970, AT5G22070, AT5G22090, AT5G22120, AT5G22180, AT5G22190, AT5G22320, AT5G22340,
AT5G22580, AT5G22620, AT5G22780, AT5G22794, AT5G22820, AT5G22840, AT5G22875, AT5G22970, AT5G23370, AT5G23430, AT5G23470, AT5G23520, AT5G23610, AT5G23850, AT5G23890, AT5G23920, AT5G23950, AT5G24000, AT5G24080, AT5G24165, AT5G24340, AT5G24450, AT5G24460, AT5G24500, AT5G24570,
AT5G24580, AT5G24650, AT5G24760, AT5G25070, AT5G25080, AT5G25280, AT5G25360, AT5G25400, AT5G25470, AT5G25550, AT5G25640, AT5G25750, AT5G25752, AT5G25754, AT5G25800, AT5G25840, AT5G25960, AT5G26090, AT5G26110, AT5G26180, AT5G26220, AT5G26330, AT5G26600, AT5G26840, AT5G26850,
AT5G26960, AT5G27370, AT5G27390, AT5G27400, AT5G27410, AT5G27440, AT5G27460, AT5G27470, AT5G27510, AT5G27650, AT5G27860, AT5G27980, AT5G27990, AT5G28040, AT5G28442, AT5G32470, AT5G33280, AT5G34829, AT5G35160, AT5G35570, AT5G35631, AT5G35640, AT5G35698, AT5G35870, AT5G35930,
AT5G35960, AT5G37050, AT5G37130, AT5G37170, AT5G37220, AT5G37470, AT5G37480, AT5G37550, AT5G37840, AT5G38155, AT5G38197, AT5G38212, AT5G38220, AT5G38400, AT5G38520, AT5G38640, AT5G38670, AT5G38720, AT5G38730, AT5G38820, AT5G38890, AT5G39020, AT5G39090, AT5G39240, AT5G39365,
AT5G39370, AT5G39380, AT5G39410, AT5G39535, AT5G39580, AT5G39581, AT5G39940, AT5G40250, AT5G40310, AT5G40500, AT5G40540, AT5G40620, AT5G40645, AT5G40790, AT5G40860, AT5G40880, AT5G41071, AT5G41265, AT5G41270, AT5G41350, AT5G41450, AT5G41460, AT5G41470, AT5G41580, AT5G41590,
AT5G41850, AT5G41860, AT5G41980, AT5G42060, AT5G42110, AT5G42120, AT5G42200, AT5G42210, AT5G42320, AT5G42440, AT5G42470, AT5G42560, AT5G42570, AT5G42765, AT5G42770, AT5G42825, AT5G42850, AT5G42895, AT5G42930, AT5G43140, AT5G43190, AT5G43245, AT5G43410, AT5G43420, AT5G43680,
AT5G43950, AT5G43960, AT5G44170, AT5G44230, AT5G44320, AT5G44330, AT5G44540, AT5G44574, AT5G44680, AT5G44940, AT5G44950, AT5G44960, AT5G45020, AT5G45410, AT5G45630, AT5G45690, AT5G45700, AT5G45730, AT5G45910, AT5G45920, AT5G46170, AT5G46600, AT5G46630, AT5G46874, AT5G47030,
AT5G47090, AT5G47290, AT5G47300, AT5G47460, AT5G47550, AT5G47570, AT5G47590, AT5G47660, AT5G47690, AT5G47830, AT5G47860, AT5G47940, AT5G48020, AT5G48240, AT5G48530, AT5G48590, AT5G48790, AT5G49110, AT5G49138, AT5G49215, AT5G49320, AT5G49370, AT5G49500, AT5G49555, AT5G49560,
AT5G49665, AT5G49840, AT5G49850, AT5G50020, AT5G50090, AT5G50780, AT5G50830, AT5G50860, AT5G50890, AT5G51110, AT5G51150, AT5G51360, AT5G51420, AT5G51440, AT5G51490, AT5G51770, AT5G51900, AT5G51920, AT5G51980, AT5G52030, AT5G52420, AT5G52540, AT5G52550, AT5G52552, AT5G53070,
AT5G53260, AT5G53270, AT5G53440, AT5G53588, AT5G53590, AT5G53710, AT5G53720, AT5G53770, AT5G53800, AT5G53850, AT5G54100, AT5G54210, AT5G54300, AT5G54520, AT5G54540, AT5G54720, AT5G54850, AT5G54855, AT5G54910, AT5G54920, AT5G54970, AT5G55040, AT5G55060, AT5G55100, AT5G55131,
AT5G55140, AT5G55210, AT5G55220, AT5G55330, AT5G55350, AT5G55360, AT5G55505, AT5G55508, AT5G55580, AT5G55600, AT5G55610, AT5G55670, AT5G55780, AT5G55840, AT5G55855, AT5G55893, AT5G56020, AT5G56050, AT5G56140, AT5G56670, AT5G56730, AT5G56940, AT5G57035, AT5G57200, AT5G57300,
AT5G57310, AT5G57370, AT5G57410, AT5G57460, AT5G58000, AT5G58020, AT5G58030, AT5G58100, AT5G58210, AT5G58410, AT5G58480, AT5G58490, AT5G58530, AT5G58575, AT5G58660, AT5G58840, AT5G59020, AT5G59060, AT5G59070, AT5G59080, AT5G59240, AT5G59450, AT5G59760, AT5G59770, AT5G59945,
AT5G59970, AT5G60000, AT5G60010, AT5G60060, AT5G60260, AT5G60460, AT5G60470, AT5G60548, AT5G60590, AT5G60610, AT5G60700, AT5G60820, AT5G60840, AT5G60963, AT5G60964, AT5G60990, AT5G61050, AT5G61140, AT5G61170, AT5G61290, AT5G61330, AT5G61400, AT5G61412, AT5G61490, AT5G61495,
AT5G61510, AT5G61520, AT5G61530, AT5G61550, AT5G61610, AT5G61620, AT5G61800, AT5G61865, AT5G61880, AT5G61940, AT5G62060, AT5G62080, AT5G62130, AT5G62200, AT5G62330, AT5G62340, AT5G62370, AT5G62580, AT5G62650, AT5G62840, AT5G62900, AT5G62930, AT5G63000, AT5G63010, AT5G63100,
AT5G63130, AT5G63170, AT5G63195, AT5G63200, AT5G63370, AT5G63380, AT5G63410, AT5G63440, AT5G63480, AT5G63520, AT5G63630, AT5G63640, AT5G63690, AT5G63820, AT5G63830, AT5G63900, AT5G64090, AT5G64160, AT5G64320, AT5G64380, AT5G64430, AT5G64450, AT5G64460, AT5G64480, AT5G64572,
AT5G64640, AT5G64710, AT5G64730, AT5G65100, AT5G65120, AT5G65170, AT5G65180, AT5G65205, AT5G65207, AT5G65300, AT5G65440, AT5G65445, AT5G65560, AT5G65570, AT5G65615, AT5G65620, AT5G65650, AT5G65660, AT5G65840, AT5G65860, AT5G65880, AT5G65925, AT5G65990, AT5G66005, AT5G66010,
AT5G66053, AT5G66060, AT5G66240, AT5G66310, AT5G66420, AT5G66470, AT5G66540, AT5G66755, AT5G66780, AT5G66810, AT5G66840, AT5G66860, AT5G67010, AT5G67020, AT5G67090, AT5G67170, AT5G67200, AT5G67220, AT5G67290, AT5G67410, AT5G67411, AT5G67455, AT5G67510, AT5G67630, ATA1,
ATAB2, ATAF1, ATARCA, AtATG18a, ATB' GAMMA, ATCHR12, ATCHX8, ATCSA-1, ATDAD1, ATE1, ATERDJ3A, ATG8C, ATG8E, ATGLR1.2, ATGRIP, ATGSTF13, ATH9, ATHM3, ATHXK4, AtIPCS3, ATK1, ATK2, AtkdsA1, ATL43, ATMAP4K ALPHA1,
ATMPK8, ATOEP16-4, ATP3, ATPC2, ATPD, ATPUP13, ATPXG2, ATRAD17, ATRER1C1, ATS, ATS1, AtS40-3, ATSMC2, ATSTE14B, ATSUV3, ATTPPA, ATTRX4, ATU2AF35A, ATVPS33, ATX1, ATXR2, ATXR6, ATZW10, AUF1, AUF2,
AUG5, AVA-P2, AXS1, AXS2, B160, B73, BAG2, BAG5, BAM4, BAM7, BARD1, BAS, BBX16, BBX19, BBX21, BCA5, BEH3, BEN1, BET10, BETA-OHASE 1, BETA-VPE, BGAL14, BGAL3, BGAL9, BGLU19,
BGLU25, BGLU3, BGLU43, bHLH093, BHLH100, bHLH38, BI1, BIG, BIL4, BIN4, BIO1, BIOF, BLOS1, BNS, BON2, BOR5, BPG2, BPM1, BPM4, BPS2, BRU6, BRX, BRXL1, BS14A, BSH,
BSK1, BSK10, BSK11, BSK3, BSK7, BSK9, BT1, BT2, BT3, BTI3, BUBR1, bZIP16, BZIP24, BZIP25, bZIP5, BZO1, BZO2H3, C4H, CAC3, CAK1AT, CAK4, CAM5, CAMS1, CAN, CAND1,
Cand6, Cand7, CAP1, CAT5, CAT6, CAT7, CAX7, CB5-A, CB5-E, CBL3, CBSX4, CCD7, CcdA, CCP2, CCP3, CCR1, CCR3, CCR4, cdc2cAt, CDC48B, CDC48C, CDC6, CDI, CDPK1, CDPK6,
CDSP32, CDT1, CEL5, CEN2, CER1, CER7, CER9, CESA1, CESA2, CESA5, CEV1, CFM2, CGL1, CGR3, ChiC, CHIP, ChlAKR, CHR1, CHR8, CHX20, CHX25, CI51, CID13, CIL, CINV1,
CIP7, CIPK18, CIPK7, CK1, CKA3, CKB1, ckl4, CKS, CKX3, CKX7, CLC-D, CLC-E, CLE13, CLE14, CLE16, CLE41, CLE42, CLE43, CLH1, CLH2, CLPB3, CLPC1, CLPP6, CLPS3, CLUB,
CLV1, CLV3, CML37, CMPG1, CMPG2, CMT2, CNGC10, CNGC15, CNGC16, CNGC18, CNGC6, CNGC8, CNGC9, CNI1, CNX2, CNX5, COAD, COB, COBL11, COBL7, COL3, COL5, COP13, COPT3, COR15A,
COR413-PM1, COR47, COS1, COV1, COX17, CP12-1, CP31B, CPB, CPD, CPK15, CPK16, CPK4, Cpn60alpha2, CPNIFS, CPR1, CPSF73-II, cPT4, CRCK2, CRF7, CRF8, CRK24, CRK26, CRK31, CRK32, CRK42,
CRR21, CRR28, CRR3, CRSH, CRT1, CRT1b, CRT3, CSD2, CSI1, CSLB01, CSLD6, CSLG1, CSLG3, CSR1, CUC1, CWLP, CXE12, CXE17, CXE20, CXIP1, CXIP4, CYCA3;2, CYCH;1, CYCP1;1, cycp3;1,
CYP38, CYP705A9, CYP706A1, CYP707A3, CYP707A4, CYP709B2, CYP714A2, CYP716A2, CYP718, CYP71A19, CYP71A26, CYP71B10, CYP71B37, CYP76C2, CYP76C3, CYP76C4, CYP76G1, CYP77B1, CYP79F2, CYP81D4, CYP81D8, CYP89A3, CYP96A5, CYP97A3, CYP97B3,
CYP98A3, CYP98A9, CYSB, CYTC-2, DABB1, DAN1, DAU2, DBP1, DCP2, DCP5-L, DDB2, DEAR2, DEAR3, DEG14, DEG6, DELTA-OAT, DEP, DER2.1, DFO, DGAT3, DGK1, DGK7, DGR1, DGR2, DGS1,
DHAR1, DHAR3, DHDPS1, DHNAT2, DHS1, DHS2, DI21, DIC3, DIN11, DIN4, DIP2, DIT2.1, DL1C, DMR6, dNK, DOF2, DOF4.7, DOF6, DPA4, DPMS1, DRB4, DRH1, DRM2, DRS1, DRT102,
DRT112, DSS1(V), DTX35, E1 ALPHA, EBP, EC1.4, EC1.5, ECR1, EDA3, EDA30, EDA4, EDA8, EDA9, EER5, EGY2, EHB1, EIF2, EIF3E, EIF4A-III, eIFiso4G1, eIFiso4G2, ELC, ELF4-L1, ELF6, ELF7,
ELI3-2, ELO3, emb1129, emb1187, EMB1241, emb1379, emb1473, EMB175, EMB1789, emb1796, EMB1865, EMB1873, EMB1895, EMB1923, EMB1968, EMB2219, EMB2261, EMB2279, EMB2369, emb2386, emb2411, EMB2421, emb2444, EMB2654, EMB2730,
emb2737, emb2742, EMB2765, EMB2770, EMB2771, EMB2788, EMB2795, EMB3103, EMB3129, EMB3135, EMB3143, EMB93, EME1A, EMF2, EML3, ENGase85B, ENO1, ENODL1, ENODL14, ENODL15, ENODL16, ENODL17, ENODL18, ENODL19, ENODL7,
EPC1, EPS1, ERD1, ERD10, ERD2, ERD3, ERD7, ERDL6, ERF-1, ERF10, ERF11, ERF71, ERF9, ERL1, ERO2, ERS1, ESE2, ESP3, ET2, ETP1, EULS3, EX1, EXL2, EXLA2, EXO70B2,
EXO70D1, EXO70H7, EXO84B, EXP3, EXPA12, EXPA13, EXPA16, EXPA21, EXPA9, EXPB1, EXPB3, EXPB6, EYE, FACE2, FAD6, FADA, FAP1, FAP3, FAS2, FASS, FBA4, FBH1, FBH2, FBP7, FBW2,
FCLY, FD1, FDM1, FDM3, FEI1, FER2, Fes1C, FH19, FHIT, FHY1, FIO1, FIP1, FIP2, FKBP15-2, FLA12, FLA13, FLA15, FLA16, FLA17, FLA8, FLC, FLS6, FLU, FMO GS-OX4, FMO GS-OX5,
FOLT1, FOP1, FP6, FRI, FRL1, FRL2, FRO3, FRS2, FRS6, FRS9, FT1, FTRA1, FtsHi1, FU, FUC95A, FUT8, FZL, FZR3, G3Pp4, G4, G6PD5, GA3OX4, GAD2, GAF1, GalAK,
GALS1, GAMMA CA1, GAMMA-H2AX, GAMMA-TIP, GAMMA-VPE, GAPB, GAPCP-1, GAPCP-2, GATA11, GATA12, GATA17, GATA3, GATA6, GATA7, GATL2, GATL3, GAUT1, GAUT15, GAUT3, GAUT9, GC2, GCL1, GCL2, GCN2, GDCH,
GDI, GDPD4, GDPD5, GDU4, GDU6, GEK1, GEM, GG1, GH3.1, GH9A1, GH9B1, GH9B18, GH9B5, GH9B6, GH9B7, GH9B8, GIF3, GIK, GILP, GIP1, GIS, GLC, GLCAK, GlcNAc1pUT1, GlcNAc1pUT2,
GLDH, GLIP6, GLK2, GLT1, GLX1, GLX2-5, GLY3, GMII, GolS3, GONST2, GOS12, GPAT6, GPAT8, GPDHC1, GPP1, GPX6, GRF7, GRF8, GRIK2, GRP20, GRP9, GRX480, GS1, GSA1, GSK1,
GSL1, GSTF10, GSTT2, GSTU6, GT-1, GT18, GT2, GTB1, GTE7, GTE8, GulLO1, GulLO3, GUN1, GUS2, HA5, HAC5, HAG1, HAI2, HAL3A, HAM1, HAM2, HAP6, HAT14, HB-3, HB-7,
HB16, HB26, HBP5, HBT, HCF107, HCF136, HD1, HDA05, HDA08, HDA6, HDA7, HDH, HDT4, HEB1, HEMC, HFR1, HGPT, HISN5B, HIT1, HIT3, HK3, HKL1, HKL3, HL, HMA3,
HMA5, HMGA, HMGB2, HMT-1, HO2, HOL2, Hop2, HOS1, HP6, HPL1, HPR3, HPY2, HRD, HRS1, HSF1, HSFA1E, HSFA3, HSFA9, HSFB2A, HSFB3, HSFB4, HSK, HSL1, HSP70, HSP93-III,
HTA12, HTB11, HTB2, HUA2, HVA22A, HVA22C, HVA22D, HVA22E, HVA22H, HVA22K, HXK2, IAA16, IAA5, IAA7, IAGLU, IAR4, ICK1, IGMT1, IGPD, ILP1, IMD1, IMD2, IMD3, IMPA-7, IMPA-8,
IMPL1, IMS1, INDH, INH3, INO80, INP1, IPMI1, IQD16, IQD20, IQD23, IQD25, IQD27, IQD3, IRE, IRX14-L, ISPF, ITPK1, ITPK4, JAZ3, JAZ6, JMJ14, KAC2, KAT3, KCS7, KDTA,
KEA1, KEA2, KEA4, KIN1, KIN2, KLCR1, KNAT5, KRP2, KT5, KUF1, LACS6, LARP6a, LARP6c, LAZ1, LBA1, LBD11, LBD22, LBD4, LBD40, LBD9, LCAT3, LCBK2, LCL1, LCR31, LCR35,
LCR75, LCR9, LCV1, LCV3, LDL1, LEA14, LEA4-5, LEW3, LFR, LFY, LGT9, Lhca6, LHCB2.2, LHCB2.3, LHCB4.2, LHCB6, LIG1, LINC2, LINC3, LOH1, LOI1, LON1, LOX5, LPA3, LPA66,
LPP2, LPPbeta, LRL3, LRR XI-23, LRS1, LRX3, LSF1, LSH2, LSP1, LST8-1, LSU1, LSU2, LSU3, LTI30, LTI78, LTP2, LUL3, LUL4, LYK4, LYM3, LysoPL2, MAA3, MAGO, MAK10, MAML-4,
MAN1, MAN5, MAN7, MAP1B, MAP2A, MAP70-2, MAPKKK14, MAPKKK18, MAPKKK7, MAPR2, MAPR4, MBAC1, MBD4, MBD8, MBD9, MBF1A, MBF1C, MC1, MC4, MC8, MCCA, MCM10, MCM9, MCT2, MDAR1,
MDAR6, MEB1, MED10A, MED22B, MEE15, MEE21, MEE25, MEE27, MEE31, MEE32, MEE48, MEE50, MEF19, MEF20, MEI1, MENG, MES1, MES16, MES3, MES6, MFP2, MGL, MGT4, MGT5, MGT7,
MGT9, MHX, MIF3, MIR156d, MIR156h, MIR163, MIR168b, MIR169f, MIR172b, MIR390a, MIR398a, MIR420, MIR777, MIR848, MIR868, MIRO2, MKK5, MKK7, MKP2, MLO13, MLO5, MMD1, MMH-1, MOL1, MOP10,
MORF1, MORF3, MORF6, MOS2, MOS6, MOT2, MPK10, MPK17, MPK20, MPK3, MPK4, MPK6, MPL1, MPPBETA, MRH2, MRL7-L, MRLK, MRPL11, MS3, MS5, MSD1, MSH6, MSH7, MSL6, MSR1,
MSR2, MSRB3, MSRB4, MST1, MT2A, MTHFR1, MTHFR2, mtHsc70-1, mtLPD1, MTM1, MTM2, MTN1, MTO1, MTO2, MTO3, MTP11, MUR1, MUR3, MVD1, MYB1, MYB101, MYB11, MYB12, MYB120, MYB25,
MYB27, MYB33, MYB3R-5, MYB42, MYB46, MYB5, MYB56, MYB64, MYB65, MYB7, MYB87, MYB97, MYBC1, MYC3, NAC015, NAC027, NAC048, NAC050, NAC058, NAC060, NAC067, NAC070, NAC086, NAC089, NAC102,
NAC2, NAF1, NAGK, NAGS1, NAGS2, NAKR2, NAKR3, NAM, NAP12, NAP57, NAP7, NAR1, NATA1, NBP35, NCED4, NCED5, NCED6, NCRK, NDF5, NDL1, NDL2, NDL3, NDP1, NDPK2, NEK1,
NEK3, NEK6, NERD, NF-YB11, NF-YB2, NF-YB3, NF-YC1, NF-YC4, NF-YC6, NF-YC7, NFS1, NFU1, NFU2, NFU4, NFXL2, NG1, NHD1, NHL25, NHL3, NHX5, NHX6, NIA1, NIC2, NIC3, NIG,
NIMIN-2, NIR1, NKS1, NMNAT, NOA1, NodGS, NOF1, NOL, NOXY2, NP1, NP3, NPR3, NPX1, NRAMP2, NRAMP3, NRAMP4, NRP1, NRPA1, NRPA2, NRPB2, NRPB3, NRPB7, NRS/ER, NRT1.1, NRT2.7,
NS1, NTM1, NTMC2T4, NTMC2T5.1, NTRA, NTRB, NTRC, NTT, NUDT2, NUDX1, NUDX19, NUDX25, NUDX26, NUDX27, NUP1, OEP16-1, OEP37, OEP6, OEP7, OFP11, OFP12, OFP13, OFP6, OGG1, OLEO2,
OLEO4, OMR1, OPR1, OPT4, OPT8, ORC1B, ORC6, ORG1, ORG4, ORP1A, ORP1C, OSM34, OTC, OTLD1, OTP43, OTP51, OTP86, OVA5, OVA6, OVA9, OXA1, p24delta5, P58IPK, PA200, PAA1,
PAB2, PAB6, PAB7, PABN1, PAC, PAD1, PAD2, PAG1, PAI1, PAI2, PANB2, PANK2, PAO3, PAO5, PAP15, PAP21, PAP23, PAP25, PAP8, PAP9, PAPS3, PAR1, PARC6, PAT2, PBC1,
PBC2, PBD2, PCFS4, PCL1, PCN, PDC2, PDC3, PDCB1, PDCB5, pde191, PDE247, PDE312, PDE320, PDE331, PDF1.5, PDF1A, PDIL1-5, PDIL5-1, PDLP7, PDS1, PDV1, PELPK1, PELPK2, PEP, PEPKR2,
PERK1, PERK11, PERK14, PERK15, PERK3, PERK4, PERK6, PERK7, PES2, PETE1, PEX11D, PEX13, PEX3, PEX5, PEX7, PFC1, PFD3, PFI, PFK2, PFK5, PFN2, PGIP1, PGL34, PGM, PGP1,
PGPS2, PHB3, PHB4, PHOS32, PHOT2, Phox4, PHR1, PHR2, PHS1, PHT1;7, PHT1;8, PHT3;1, PHT4;2, PI-4KBETA2, PI4K GAMMA 1, PIA1, PIF3, PIN1, PIN3, PIN5, PIP1;4, PIP5K5, PIPK10, PIPK11, PIRL9,
PIS2, PLA-I{beta]2, PLA2-ALPHA, PLA2-BETA, PLL1, PLP3a, PLP3b, PLS, PMAT1, PME2, PME3, PME38, PME44, PMM, PMP, PMT6, PNC1, PNM1, PnsB1, POLA3, POLD4, Pol{lambda}, POM1, POP1, POR,
PORB, PP2-A1, PP2-A15, PP2-A3, PP2-B1, PP2-B10, PP2A-1, PP2A-2, PP2C5, PP2CA, PP2CG1, PP7, PPa4, PPa5, PPC4, PPCK1, PPD6, PPT2, PQL3, PR4, PRA1.B1, PRA1.B2, PRA1.B3, PRA1.B4, PRA1.B6,
PRA1.E, PRA1.F4, PRA1.G1, PRA1.H, PRA8, PREP2, PRF1, PRF3, PRF5, PrfB3, PRHA, PRK5, PRMT10, PRMT3, PRORP2, PRP2, PRP39, PRP4, PRR7, PRS3, PRX52, PSAD-1, PSAD-2, PSAE-1, PSAE-2,
PSAH-1, PSAH2, PSAO, PSAT1, PSB27, PSBO1, PSBP-2, PSBQA, PSBR, PSBW, PSD1, PSD2, PSF1, PTAC13, PTAC3, PTAC6, PTB1, PTP1, PTR1, PUB18, PUB39, PUB43, PUB45, PUB49, PUM13,
PUM20, PUM3, PUP10, PUP14, PUP16, PUX3, PWP2, PYD4, PYL11, PYL13, PYL6, PYL7, PYR4, PyrD, QUA1, QUA3, QWRF6, QWRF9, RAB18, RAB7B, RABA1g, RABA2b, RABA5E, RABE1e, RABG3c,
RABH1a, RABH1c, RABH1d, RACK1B_AT, RACK1C_AT, RAD23A, RAD23B, RAD23C, RAD4, RAD52-2, RAD54, RAD9, RAE1, RALFL24, RALFL25, RALFL33, RANGAP1, RAP2.10, RAP2.11, RAP2.6, RAP2.9, RAPTOR1, RARE1, RAS1, RBL1,
RBL14, RBL3, RBP45A, RBR1, RCAR1, RCD1, RDM4, RDUF2, RECA1, RECA2, RECQ4A, RECQL2, REV3, RFC3, RGF6, RGL3, RGP2, RH1, RHA1, RHA3A, RHD3, RHL41, RHM1, RHON1, RHS12,
RIBA2, RIC3, RID3, RIE1, RIN1, RIN3, RKF3, RKP, RLK, RLK902, RLP16, RLP26, RLP33, RLP45, RMF, RNS1, ROC3, ROF1, ROH1, ROL5, ROPGEF11, ROPGEF12, ROS3, ROXY2, RP2,
RPA70C, RPE, RPL23AA, RPL3B, RPL3P, RPL4, RPN8A, RPS15AD, RPS2, RPS5A, RPSAb, RPT2b, RR14, RRA3, RRP4, RRP41, RRS1, RS2Z32, RS31a, RSR4, RSW10, RSW3, RSZ22, RTL2, RTNLB13,
RUS1, RWA2, S1P, SAMBA, SAP, SAP7, SAR1, SAR3, SARA1A, SAUR21, SAUR26, SAUR27, SAUR28, SAUR29, SBE2.2, SBP2, SBP3, SBPASE, SCAMP2, SCAR2, SCL21, SCL28, SCL30A, SCL8, SCO2,
SCP2, scpl39, scpl48, scpl50, SD3, SDG14, SDG20, SDH1-1, SDH1-2, SDH2-1, SDH2-2, SDH4, SDH8, SDHAF2, SDN2, SDR3, SDR5, SE, SEC15A, SEC15B, SEC3B, SEC5B, SECE1, SEF, SELT,
SEN1, SEN2, SERAT1;1, SERPIN1, SFC, SFGH, SFR2, SGR9, SGT, SGT1B, SHA, SHH2, SHI, SHM4, SHN2, SHS1, SHV2, SHW1, SIB1, SIEL, SIGF, SIP1, SIP2, SIP3, SIP4,
SIR, SIRB, SK13, SK2, SK20, SK21, SKIP6, SKOR, SKS1, sks13, sks14, sks15, sks17, sks3, sks5, SKS6, SLG1, SLK1, SLOMO, SLP1, SLT1, SMT1, SMT3, SNF7.1, SNOR37-2,
SNRK2.1, SNRK2.4, SNRK2.5, SOB3, SOL1, SOS2, SOS5, SOUL-1, SOX, SP1L2, SPA2, SPDS3, SPHK2, SPL1, SPL12, SPL2, SPPL5, SPR1, SQE2, SQE6, SQP1, SQS1, SR34b, SRF1, SRF8,
SRO1, SRO2, SRO3, SRPK4, SRS2, SRS5, SRS7, SSR16, ST2A, STE1, STIPL1, STL2P, STN8, STOMAGEN, STP6, STR16, STT3A, STV1, STY1, STY8, SUC6, SUC7, SULA, SULTR1;3, SULTR3;1,
SUN2, SUS2, SUT2, SUT4, SUVR4, SVL4, SVR1, SWAP70, SWI3B, SWI3C, SYN1, SYNC1, SYNC3, SYP122, SYP125, SYP21, SYP31, SYP32, SYP42, SYP61, SYTA, TAF11b, TAF12, TAF13, TAF15b,
TAF4, TAF6B, TAFII21, TAP38, TAPX, TAS1A, TAS1B, TAS1C, TAT3, TBL12, TBL13, TBL16, TBL19, TBL2, TBL23, TBL24, TBL28, TBL32, TBL41, TCP11, TCP17, TCP8, TDT, TED3, TED7,
TEM1, TERT, TET12, TET2, TEX1, TFIIB, TFIIIA, TGA1, TGA4, TH1, THH1, THIC, THO5, Tic20-I, Tic20-II, TIC21, TIC55-II, TIF3B1, TIL1, TIM, TIM13, TIM17-1, TIM44-1, TIM9, TIP2,
TL29, TLP-3, TLP1, TLP11, TLP2, TLP7, TLP8, TMM, TMN1, TMN7, TMT2, TMT3, TOC1, TOC159, TOC64-III, TOC64-V, TOC75-III, TOM20-2, TOM22-V, TOM3, TOM40, TOM5, TOM6, TOP3A, TOPP7,
TOR, TOR1, TOZ, TPPI, TPR2, TPR3, TPR6, TPR8, TPS10, TPS11, TRFL5, TRM10, TRM21, TRM25, TRN1, TROL, TRP1, TRS120, TRX z, TRX-M4, TRX3, TRX5, TRXF1, TRZ1, TSC10B,
TSPO, TT5, TT7, TTG1, TTN1, TUA5, TUA6, TUB8, U11/U12-31K, U2.2, U2AF35B, U49.1, U6-1, U6-26, U60.2F, UBC12, UBC32, UBC4, UBL5, UBP17, UBP1A, UBP2, UBP25, UBP5, UBP6,
UBP7, UBQ14, UCC3, UCH1, UCNL, UCP3, UDG4, UGT71B6, UGT71B8, UGT72B3, UGT72E3, UGT78D2, UGT78D3, UGT85A4, UGT85A5, UGT85A7, UGT88A1, ULP1D, UMAMIT16-psi, UMAMIT19, UMAMIT40, UMAMIT43-psi, UMAMIT44, UMAMIT46, UMAMIT6,
UMAMIT7, UMAMIT9, UNE18, UNE2, UPL1, UPL2, UPL6, USP, UTR1, UTr7, UVI4, VAB1, VAD1, VAR3, VDAC4, VDAC5, VFB1, VHA-A3, VHA-E3, VHP2;2, VIT1, VLN3, VPS20.1, VPS35B, VPS35C,
VPS46.2, VTE5, WAG1, WCRKC1, WDR5b, WEB1, WEE1, WIH1, WIN1, WIP3, WOX1, WOX10, WOX13, WPP1, WPP3, WRKY15, WRKY24, WRKY26, WRKY27, WRKY35, WRKY38, WRKY47, WRKY48, WRKY58, WRKY59,
WRKY75, WRKY8, WTF1, WUS, WVD2, XCT, XF1, XIB, XID, XLG2, XPB2, XRCC2, XRCC3, XRN3, XT1, XT2, XTH24, XTH6, XTH8, XW6, XXT3, XXT4, XXT5, Y14, YKT61,
YLMG2, YLS8, YLS9, YSL6, YUC5, YUC7, ZAT6, ZCF61, ZEU1, ZF14, ZF3, ZFP10, ZFP5, ZFP8, ZIP2, ZIP3, ZW9, ZWI

Family: AP2EREBP
Product: Integrase-type DNA-binding superfamily protein
GEO sample: GSM1925023
